Organism: Homo sapiens
Source: Alliance of Genome Resources disease annotations
Evidence codes: IAGP association of genotype and phenotype

Associated genes (1):
- SEC61A1 (SEC61 translocon subunit alpha 1): implicated, IAGP

Disease: autosomal dominant tubulointerstitial kidney disease 5
An autosomal dominant tubulointerstitial kidney disease characterized by the onset of progressive chronic renal disease in the first decades of life that has material basis in heterozygous mutation in the SEC61A1 gene on chromosome 3q21.
Identifier: DOID:0061120
Synonyms: ADTKD5; familial juvenile hyperuricemic nephropathy 4; HNFJ4; HYPERURICEMIC NEPHROPATHY, FAMILIAL JUVENILE TYPE 4
Parent terms: is a autosomal dominant tubulointerstitial kidney disease
